Bothrops pirajai: curated Gene Ontology annotations
Source: UniProt-GOA
Evidence codes: EXP inferred from experiment

extracellular region (cellular component, GO:0005576)
- P58399 (Basic phospholipase A2 homolog piratoxin-1): located in, EXP PMID:7660366; located in, EXP PMID:9853687
- P82287 (Basic phospholipase A2 homolog piratoxin-2): located in, EXP PMID:10863008
- P58464 (Basic phospholipase A2 homolog piratoxin-3): located in, EXP PMID:10395455
- P0C2D1 (L-amino-acid oxidase): located in, EXP PMID:16809041

L-amino-acid oxidase activity (molecular function, GO:0001716)
- P0C2D1: enables, EXP PMID:16809041

L-phenylalaine oxidase activity (molecular function, GO:0106329)
- P0C2D1: enables, EXP PMID:16809041
